Gene set: Disorders Of Transmembrane Transporters R-HSA-5619115
Species: Homo sapiens
Database: Enrichr library Reactome 2022
Set type: genes taking part in a curated pathway
Resource: https://reactome.org/download-data

Genes (176):
PSMB9, PSMD2, SLC33A1, SLC5A5, SLC22A12, PSMD4, SLC12A6, PSMA6, TAC4, ERLIN2, RNF185, SLC2A10, HEPH, SLC16A1, OS9, SLC6A18, PSMB3, SLC26A2, PSME3, NUP50, DERL2, PSMD6, PSMD13, UBA52, POM121,
NLRP3, SLC24A4, PSMC5, ABCG5, ABCG8, ABCD4, SLC2A2, SLC24A1, SEL1L, PSMB4, PSMD10, ABCB11, NUP210, SLC29A3, NUP37, NUP205, SLC22A5, SLC20A2, NUP133, PSMA5, SLCO2A1, NUP43, PSMD12, PSMA4, SLC2A9,
PSMB7, PSMC1, UBC, SLC9A7, ABCA3, RNF5, SLC4A4, NUP93, BSG, PSMA7, PSMC4, SLC36A2, PSME1, SLC7A7, NUP98, NDC1, ABCA1, ABCB6, CFTR, SEC13, RPS27A, SLC1A3, SLC34A1, AVPR1B, NUP214,
SLC6A19, SLC5A7, SLC5A2, SLC34A3, AVPR2, PSMF1, PSMD11, SLC12A1, NUP188, SLC6A5, NUP160, SLC11A2, ABCD1, SLC35A2, ABCC6, SLC6A3, SEM1, PSMD14, SLCO1B1, PSMC2, KCNJ11, PSMA1, PSMA8, PSMD5, SLC17A5,
PSMD7, AVPR1A, ABCC8, VCP, DERL1, SLC24A5, ABCC9, SLC39A4, ABCC2, SLC9A9, NUP35, ERLIN1, DERL3, ABCB4, MAP4K5, SLC26A3, PSMA3, PSMC6, SLC7A9, SLC12A3, AAAS, PSMB2, PSME4, PSMD8, SLC67A1,
UBB, SLC2A1, PSMB5, PSMB8, PSMD3, POM121C, ABCA12, NUP58, PSMB11, MAP4K2, PSME2, SLC6A20, NUP107, SLC3A2, TPR, PSMB10, PSMA2, SLC27A4, SLCO1B3, ERLEC1, SLC6A14, SLC17A8, SLC5A1, SLC3A1, NUP153,
NUP88, SEH1L, PSMB6, NUP54, CP, PSMB1, PSMD9, PSMC3, SLC35C1, RHAG, LMBRD1, NUP42, NUP85, SLC40A1, RANBP2, SLC26A4, APOA1, NUP62, SLC1A1, SLC4A1, NUP155, RNASE7, SLC35A3, SLC34A2, SLC35A1,
SLC6A2
